# benzaldehyde dehydrogenase (NAD+) activity

Organism: Sus scrofa
Source: Gene Ontology annotations
Aspect: molecular function
Evidence codes: IBA biological aspect of ancestor; IEA electronic annotation

Catalysis of the reaction: benzaldehyde + NAD+ + H2O = benzoate + NADH + H+.

Genes annotated directly (1):
- ALDH1A1 (aldehyde dehydrogenase 1 family member A1): enables, IEA; IBA

Genes annotated directly: enables, IEA (4):
ALDH1A3, ALDH1B1, ADH4, ALDH3A1

Identifier: GO:0018479
Parent terms: is a aldehyde dehydrogenase (NAD+) activity
